GO term: positive regulation of respiratory burst involved in inflammatory response
Species: Mus musculus
Database: Gene Ontology annotations
Description: Any process that increases the rate, frequency or extent of a phase of elevated metabolic activity, during which oxygen consumption increases made as a defense response ; this leads to the production, by an NADH dependent system, of hydrogen peroxide (H2O2), superoxide anions and hydroxyl radicals.
Identifier: GO:0060265
Parent terms: is a positive regulation of immune effector process; is a positive regulation of innate immune response; is a positive regulation of inflammatory response; is a positive regulation of multicellular organismal process; is a regulation of respiratory burst involved in inflammatory response; is a positive regulation of respiratory burst
Regulates: positively regulates respiratory burst involved in inflammatory response
Aspect: biological process
Evidence codes: IMP mutant phenotype; ISO sequence orthology

Genes annotated directly (2):
- Lbp (lipopolysaccharide binding protein): involved in, IMP PMID:9338787
- Rps19 (ribosomal protein S19): involved in, ISO
